Organism: Mus musculus
Source: MSigDB 2026.2.Mm, GO biological process

Members (576):
F2, Ctrc, S100b, Mcu, Slc39a5, Slc12a4, Tspoap1, Cisd1, Atp6v0a4, Hvcn1, Myc, Grin2a, Cul5, Cox10, Hyal2, Cib2, Atp6v1h, Tmem175, Prkce, Trpm7, Nppc, Cdh5, Cnnm2, Ftl1, Mllt6,
Atp6v0a2, Ndfip1, Ednra, Pml, Marcksl1, Wnk1, Ap3b1, P2rx2, Slc8a2, Slc39a12, Trpv6, Ifng, Vma21, Mcoln1, Cybrd1, Slc24a5, Slc35g1, Tfr2, Tmem94, Lamp2, Rab7, Htt, Slc4a4, Hamp, Atp6v1b2,
Rhag, Gper1, Slc39a9, Gcm2, Atp2a2, Snapin, Ccdc22, Slc8b1, Avp, Atp13a2, Bmp2, Cp, Ntrk2, Tcirg1, Bnip3, Slc40a1, Tmem199, Smdt1, Alas2, Sod1, Mt3, Smad9, Ftmt, Erc1, Slc9a4,
Ccl5, Afg3l2, Car7, Cacna1c, Rnasek, Tmprss6, Slc8a1, Ccdc115, Tmem106b, Lamp1, Ccr1, Naglu, Tm9sf4, Kl, Slc4a9, Tmtc4, Slc9a7, Cftr, Sod2, Epas1, Ank3, Casr, Mt2, Cckbr, Micu2,
Bola2, Nubp1, Adcy8, Bsnd, Grin2b, Hephl1, Pth1r, Ftdc2, Bmpr1a, Fzd9, Hrc, Ext1, Edn1, Gpr3, Trpc7, Maip1, Atp6ap1l, Umod, Slc12a5, Mt4, Rgn, Znhit1, Prkca, Crh, Car14,
Cacna1f, Abcc2, Hmox1, Selenon, Rimbp2, Trpv5, Wnk4, Ptk2, Calb1, Slc9a3, Hamp2, Inpp4b, Sypl2, Mapk1, Car12, Herpud1, Abcb6, Trpc5, Slc30a2, Heph, Kel, Arf1, Hmox2, Sgcd, Bax,
Edn3, Coa5, Atp6v1d, Fam3a, P2rx1, Atp13a3, Edn2, Atp2b4, Cacna1e, Kctd17, Pdzd8, Casq2, Tmem203, Hc, Atp6v1g1, Trim24, 1600014C10Rik, Tmem87a, Abcc6, Kcnh1, Atp1a1, Atp6v1a, Stim1, Slc4a11, Fxyd1,
Cnnm4, Upk3a, Slc41a1, Myh7b, Immt, Calhm5, Pdk4, P2ry2, Slc26a3, Adcy10, Cyb561, Fate1, Ccl2, Pkd2, Tmem178, Atp7b, Scara5, Aplp2, Mapk3, Nr3c2, Cox19, Htr2c, Tpcn2, Atp6v0a1, Slc30a9,
Calb2, Cav3, Slc30a1, Tgfb1, Slc30a5, Slc4a2, Pdk2, Stc2, Chp2, Atp6v0d2, Grina, Steap2, Kcnk16, Atp6v0d1, Frrs1, Car2, Kdr, Fam20a, Erc2, Slc8a3, Agt, Cln3, Kctd7, Pln, Mir17,
Iscu, Spx, Atp6ap1, Comt, Pacs2, Mon1a, Dmpk, Mcub, Trp53, Slc10a7, Tunar, Slc30a10, Tmc6, Thada, Atp1b2, Ttc7, Htr1b, Fgfr1, Atp13a5, Slc12a2, Adora1, Cdh23, Atp2c1, Ncoa4, Wfs1,
Tmtc2, Vdr, Car4, Ap3b2, Glrx3, Prkcb, Atp5f1b, Eif2ak1, Cngb1, Steap4, Csrp3, Trpm8, Slc9a9, Bcl2, Chp1, Slc24a3, Asph, Nptn, Ncs1, Ccdc3, Slc31a1, Pkhd1, Trpc1, Rab39, Ank,
Atp2b1, Slc4a5, Enpp1, Atox1, Trmt10a, Stc1, Slc9a6, Scnn1a, Pthlh, Agtr2, Neo1, Grik2, Calca, Trpv4, Agtr1a, Sco1, Cox11, Atp2b2, Prnp, Fto, Fthl17c, Tmbim6, Ryr1, Atp13a1, Tnfsf11,
Minpp1, Mcur1, Slc39a6, Rmdn3, Cd40, Cacna1a, Fthl17e, Picalm, Cnnm1, Ppt1, Stk39, Trpc2, Avpr1b, Slc24a4, Prkaca, Trf, Sv2a, Slco2b1, Corin, Kcna1, Disc1, Cnnm3, Kcne3, Letmd1, Tmco1,
Slc34a1, Slc26a4, Nol3, Slc39a8, Cacnb2, Clcc1, Slc9b1, Btbd9, P2ry1, Creg1, Slc4a7, Ccr2, Fthl17b, Kcnh2, Trpa1, Hexb, Atp6ap2, Ube3a, P2ry4, Bmp6, Fasl, Micu1, Bak1, Hcrtr1, Zng1,
Otc, Ccl8, Ftdc1, Mfn2, Egln1, Mecr, Tmprss3, Rhd, Fthl17f, Tmem163, Ednrb, Nucb2, Znrf2, Trpc6, Pth, Slc26a9, Trpc4, Sgk1, Alpl, Pik3cb, Vps54, Ryr2, Dhrs7c, Wdr72, Klhl3,
Tfrc, Dbndd2, Osbpl2, Erfe, Fgfr3, Cartpt, Slc4a3, Atp12a, Tmem64, Trpc3, Ankrd9, Rogdi, Spp1, Wnt5a, Oca2, Wnk2, Cldn17, Sv2b, Psen1, Micu3, Slc4a10, Trdn, App, Scnn1b, Htr2b,
Kcna5, Acvr2b, Lcn6, Myo5a, Ank1, Mt1, Cst5, B2m, Fxn, Slc12a6, Smad1, Slc7a11, Slc26a6, Kcnj10, Grid2ip, Cps1, Slc30a7, Itpr1, Mtss1, Slc9a2, Ireb2, Ryr3, Hcrtr2, Slamf8, Hif1a,
Ccdc47, Atf4, Gpr12, Atp7a, Abcb7, Psen2, Drd2, Slc31a2, Itpr3, Tnni3, Cnr1, Bdh2, Lacc1, Slc9c1, Slc1a3, Anxa6, Slc11a1, Commd3, Camk2d, Cln5, Cyp11b2, Atp1a2, Tbxas1, Cacnb4, Tgm2,
Clic4, Vapb, Avpr1a, Aqp11, Rhcg, Stim2, Efhc1, Cnga1, Atp2b3, Ank2, Slc9a8, Josd2, Slc45a2, Bok, Atp4a, Slc39a14, Slc37a4, Atp1a4, Dmtn, Fthl17a, Clstn1, Stoml2, Pygm, Calcb, Atp1b1,
Rap1gds1, Selenok, Slc24a1, Mir122, Gpr89, Apoe, Slc25a27, Ckb, Hjv, Hfe, Atp2c2, Tmem9, Cav2, Slc24a2, Prnd, Cacna1d, Cherp, Slc9a1, Fgf23, Letm1, Slc39a7, Atp6v1b1, Trpv1, Fth1, Ttpa,
Aco1, Smad5, Commd1, Cln6, Slc11a2, Cdk5, Xk, Hps1, Ext2, Slc9b2, Drd3, Atp2a1, Htr2a, Atp1a3, Hpx, Atp13a4, Cyp27b1, Il1a, Atp4b, Tesc, Drd4, Fbxl5, Rab38, Jph2, Slc39a4,
Slc39a13, Grin1, Gdf2, Chga, Scn7a, Clcnkb, Nt5e, Ywhae, Fech, Slc4a8, Sppl2c, Kcnj13, Lcn2, Slc25a23, Smad4, Unc80, Slc1a1, Anxa7, Grn, Tmem165, Epb42, Kcnq1, Cyb561a3, Chrna7, Ccr1l1,
Scnn1g, Slc30a8, Synpo, Slc9a5, Gpr39, Cib3, Rab20, Tex101, Cav1, Kcnj16, Npy, Atp1b3, Steap3, Mc3r, Sco2, Snx10, Cacna1b, Tmc8, Atp6v0c, Slc4a1, Slc39a10, Npy1r, Atp2a3, Kcnma1, Ccl3,
Wnk3

Gene list: GOBP_MONOATOMIC_ION_HOMEOSTASIS
monoatomic ion homeostasis
Exact source: GO:0050801
